Organism: Sus scrofa
Source: Gene Ontology annotations
Aspect: biological process
Evidence codes: IEA electronic annotation

Genes annotated directly (2):
- CYP1B1 (cytochrome P450 family 1 subfamily B member 1): involved in, IEA
- FOXE3 (forkhead box E3): involved in, IEA

GO term: trabecular meshwork development
The progression of the trabecular meshwork over time, from its formation to the mature structure. The trabecular meshwork is a fenestrated endothelial-like tissue situated at the intersection of the cornea and the iris. The trabecular meshwork provides drainage for the aqueous humor.
Identifier: GO:0002930
Parent terms: is a tissue development; is a animal gross anatomical part developmental process; part of camera-type eye development
